Compound: ENOXOLONE
Species: Homo sapiens
Database: DGIdb

Targets (10):
- CYP2C19 (cytochrome P450 family 2 subfamily C member 19): DTC
- PPARG (peroxisome proliferator activated receptor gamma): DTC
- POLK (DNA polymerase kappa): DTC
- PRKCA (protein kinase C alpha): DTC
- CYP3A4 (cytochrome P450 family 3 subfamily A member 4): DTC
- PRKCB (protein kinase C beta): DTC
- AKR1B10 (aldo-keto reductase family 1 member B10): DTC
- CYP2C9 (cytochrome P450 family 2 subfamily C member 9): DTC
- PRKCD (protein kinase C delta): DTC
- CYP2D6 (cytochrome P450 family 2 subfamily D member 6 (gene/pseudogene)): DTC
